Organism: Homo sapiens
Source: ChEA3 tissue library, circulatory
Content: genes co-expressed with the factor in samples of this tissue

Co-expressed genes (300):
NLGN2, PLPPR2, EVI5L, CAMTA2, CLIP3, SMPD1, NACAD, TMEM256-PLSCR3, ARSA, MAN2B1, TMEM8B, NRBP2, PDLIM7, FAM234A, IQSEC2, MAPK7, PLD3, LRP10, CCDC92, MAN2B2, SUFU, NCKAP5L, MYPOP, DVL3, AP2A1,
SIDT2, RRAS, MAPRE3, BCORL1, ZER1, CST3, NFE2L1, PANX2, NUCB1, ANKRD34A, PPP2R5B, AC145212.2, TIMP2, CTC-281F24.5, C11orf68, ERBB2, THAP8, CC2D1A, USP20, KCTD21, MARK4, PLXNA3, ADAMTS13, SLC38A12, ZBTB45,
CHPF2, CNOT12, FKRP, SHISA4, POFUT2, PIGZ, PHLDA3, SDC3, NPR2, SEPTIN9, AC090958.5, CTIF, AGPAT1, ZDHHC1, P3H3, BET1L, ABCD1, PCED1B, SPPL2B, EFEMP2, ZBTB7B, BCL9L, NUMBL, CYB5R3, DLG4,
AC004754.3, MAMSTR, P3H4, MAP3K10, VPS9D1, P4HB, SLC39A13, IDUA, DNAJC30, MMP24OS, TMEM184B, LRFN3, RHBDF1, NAGLU, WIZ, LHPP, BMP1, SEMA4G, SCNN1D, RTL8C, TESK1, TRIM8, CERCAM, SMG6, TMEM129,
MNT, GGN, FBXL9P, LOXL2, ACAP3, TNFSF12, CHID1, TMEM175, PRKCSH, TMEM240, MAP2K7, CLSTN1, SYVN1, LTBP3, GAA, RP11-5A19.5, PRAF2, RUSF1, CNTNAP1, TNFRSF1A, MED25, FHIP2B, TMEM214, BCL3, TUBG2,
SAXO4, ABHD4, PTBP1P, CAPN5, RFNG, PIP5K1C, LTBR, ZNF513, MIER2, MINK1, SPRN, SCAF1, RIN3, SLC39A7, INCA1, GALNT2, MARVELD1, OCEL1, CES2, B4GALT7, CRTC1, AC093162.5, SLC9A1, CD81, ANO8,
C22orf23, SYNGR1, ZBTB12, PHF1, MMP17, RCN3, CEL, AHRR, ASMTL, EHD2, HSD17B1, ZFP41, CACNB1, IFFO1, NATD1, ABCA2, GPC1, LASP1, ZNF703, CCR10, ZNF865, RAB24, TMCC2, ZNF862, HSD17B1P1,
ZDHHC8, ACADVL, ZNF629, RGS11, MGRN1, SUMO2P17, KDELR1, ZBTB7A, HSD11B1L, RP11-182J1.14, TEKT4P2, SAMD4B, OAF, SDF4, RUSC2, BBS1, CBLN3, SHB, AC006987.6, TMEM132A, LZTS2, TRIP6, POLD4, IGSF23, SLC38A10,
CARD9, NDST1, SNPH, ULK1, TOM1L2, ENGASE, CD99L2, TOLLIP, AC018755.16, AC145212.1, NDST2, DUSP8P5, SSH3, PRKACA, SLC35C1, ALAD, ACTN1, SLC25A42, GNB3, CEACAM19, PACS1, FAM90A1, MRTFA, CHAD, ERCC2,
INF2, AC112497.1, TMEM127, PDK2, TCF7L1, BAHD1, HCG4P3, G6PC3, SLC16A3, GBF1, CCDC183, FZD2, HCFC1R1, TMEM234, GRN, CBARP, TMEM143, SPHK2, NAT9, ATP13A1, OSBPL5, ABHD8, PGLS, INPPL1, ZFAND3,
ACBD4, NRSN2, GAMT, RP11-216L13.17, ZNF444, MMP25, ALOX12, RP11-599B13.6, SEC16A, GNA12, TMEM259, NACC1, IFT27, FAM53A, ZNF575, TRIM62, MADCAM1, C17orf100, SPATA25, HEBP1, TRIOBP, ZDHHC9, GRINA, RP4-800G7.2, PCED1A,
PPP1R3F, AL049829.1, MAP2K5, KSR1, TEKTIP1, AL034550.1, GDI1, CEND1, ADAMTS10, HIC1, SCAMP4, RAB3A, GJD3, NAA60, PLOD3, HCG9P5, SGSH, MXD4, MEGF8, BCKDK, PFN1P6, SLC33A2, AC005077.14, DAGLA, STK36

Transcription factor: ZBTB4 (zinc finger and BTB domain containing 4)
